# 3'-5' exonuclease activity

Organism: Drosophila melanogaster
Source: Gene Ontology annotations
Aspect: molecular function
Evidence codes: IBA biological aspect of ancestor; IDA direct assay; IEA electronic annotation; IMP mutant phenotype; ISS sequence or structural similarity; NAS non-traceable author statement

Catalysis of the hydrolysis of ester linkages within nucleic acids by removing nucleotide residues from the 3' end.

Genes annotated directly (6):
- CG10214 (uncharacterized protein): enables, ISS
- CG18809 (uncharacterized protein): enables, IEA; IBA
- CG6171 (uncharacterized protein): enables, IDA PMID:17396150; IEA
- Exd2 (Exonuclease 3'-5' domain-containing 2): enables, IEA; ISS PMID:18056975
- Rrp1 (Recombination repair protein 1): enables, IDA PMID:16507570
- WRNexo (WRN exonuclease): enables, IMP PMID:18956248; IEA; ISS PMID:10908583; ISS PMID:18056975

Genes annotated directly: enables, IEA (5):
Rrp6, CG3165, CG6833, Nbr, egl

Shown not to apply (2):
- CG11263 (uncharacterized protein): enables, ISS
- PolZ1 (DNA polymerase zeta subunit 1): enables, IDA PMID:15175013

Complexes and other annotated entities (1):
- Checkpoint clamp complex: enables, NAS PMID:22666434

Further genes annotated to more specific terms (22):
- CG16790 (uncharacterized protein)
- CG11980 (uncharacterized protein)
- cu (curled)
- PolrMT (RNA polymerase mitochondrial)
- PolG1 (DNA polymerase gamma subunit 1)
- PolE1 (DNA polymerase epsilon subunit 1)
- Snp (Snipper)
- Dis3 (Dis3)
- mre11 (meiotic recombination 11)
- CG3358 (uncharacterized protein)
- PNPase (Polynucleotide phosphorylase)
- Rexo5 (RNA exonuclease 5)
- twin (twin)
- CG31759 (uncharacterized protein)
- Rad9 (Rad9)
- Dis3l2 (Dis3 like 3'-5' exoribonuclease 2)
- hdm (hold'em)
- Pop2 (Pop2)
- PAN2 (Poly(A)-binding protein-dependent poly(A) ribonuclease 2)
- PolD1 (DNA polymerase delta subunit 1)
- PolA1 (DNA polymerase alpha subunit 1)
- Gen (XPG-like endonuclease)

Identifier: GO:0008408
Synonyms: 3'-5'-exonuclease activity
Parent terms: is a exonuclease activity
Child terms with annotated genes: 3'-5'-RNA exonuclease activity (18); 3'-5'-DNA exonuclease activity (15)
